# SREBP signaling pathway

Organism: Xenopus laevis
Source: Gene Ontology annotations
Aspect: biological process
Evidence codes: IEA electronic annotation; ISS sequence or structural similarity

The series of molecular signals from the endoplasmic reticulum to the nucleus generated as a consequence of decreased levels of one or more sterols (and in some yeast, changes in oxygen levels) and which proceeds through activation of a sterol response element binding transcription factor (SREBP) to result in up-regulation of target gene transcription.

Genes annotated directly (4):
- erlin2.S (ER lipid raft associated 2 S homeolog): acts upstream of or within, IEA
- insig2.L (insulin induced gene 2 L homeolog): acts upstream of or within, ISS
- scap.L (SREBF chaperone L homeolog): acts upstream of or within, IEA
- scap.S (SREBF chaperone S homeolog): acts upstream of or within, IEA; ISS

Identifier: GO:0032933
Synonyms: endoplasmic reticulum to nucleus sterol response pathway; endoplasmic reticulum-nuclear sterol response pathway; ER to nucleus sterol response pathway; ER-nuclear sterol response pathway; positive regulation of sterol regulatory element binding protein target gene transcription; positive regulation of sterol regulatory element binding protein target gene transcription involved in sterol depletion response
Parent terms: is a ER-nucleus signaling pathway; is a cellular response to sterol depletion
